Organism: Homo sapiens
Source: Enrichr library huMAP
Set type: proteins that physically interact with the named protein or belong to its complex
Resource: http://proteincomplexes.org/

Genes (9):
- SPC25 (SPC25 component of NDC80 kinetochore complex)
- MIS12 (MIS12 kinetochore complex component)
- KNL1 (kinetochore scaffold 1)
- NSL1 (NSL1 component of MIS12 kinetochore complex)
- NDC80 (NDC80 kinetochore complex component)
- SPC24 (SPC24 component of NDC80 kinetochore complex)
- PMF1 (polyamine modulated factor 1)
- ZWINT (ZW10 interacting kinetochore protein)
- NUF2 (NUF2 component of NDC80 kinetochore complex)

Gene set: DSN1
